Cysticercosis
Homo sapiens, Harmonizome dataset DisGeNET Gene-Disease Associations

A taeniasis that results from ingestion of eggs or larvae of the Taenia solium tapeworm in undercooked pork or fecally contaminated food or water, which subsequently infect the central nervous system, heart, muscles, subcutaneous tissues, and eyes. Neurocysticercosis causes seizures, mental disturbances, focal neurologic deficits and intracerebral lesions. (Human Disease Ontology, DOID_10079)

Link: https://www.disgenet.org/browser/0/1/0/C0010678
Set type: disease
Association: gene-disease associations curated from genetic association studies
Measurement: genetic association by data aggregation from genome-wide association and other genetic association studies

Genes (10):
SLCO6A1, SST, OCA2, GAMT, GREM1, GSTK1, TLR4, DUT, SLC12A3, TAC1
